Organism: Xenopus laevis
Source: Alliance of Genome Resources disease annotations
Evidence codes: IEA electronic annotation

Associated genes (2):
- fbxo43.L (F-box protein 43 L homeolog): implicated via orthology, IEA based on FBXO43 (Hsa)
- fbxo43.S (F-box protein 43 S homeolog): implicated via orthology, IEA based on FBXO43 (Hsa)

Disease: spermatogenic failure 64
A spermatogenic failure characterized by male infertility due to oligoasthenoteratozoospermia or nonobstructive azoospermia that has material basis in homozygous or compound heterozygous mutation in the FBXO43 gene on chromosome 8q22.2.
Identifier: DOID:0112353
Synonyms: SPGF64
Parent terms: is a autosomal recessive disease; is a spermatogenic failure
